# Schnyder corneal dystrophy

Organism: Homo sapiens
Source: Orphanet rare diseases and associated genes

Schnyder corneal dystrophy (SCD) is a rare form of stromal corneal dystrophy characterized by corneal clouding or crystals within the corneal stroma, and a progressive decrease in visual acuity.

Associated genes (1):
- UBIAD1 (UbiA prenyltransferase domain containing 1): disease-causing germline mutation(s), PMID:23169578 PMID:22065921

Identifier: ORPHA:98967
Parent terms: is a Stromal corneal dystrophy
